Degeneration of the striatum
Homo sapiens, DisGeNET, all sources

UMLS: C4022417
Class: Disease or Syndrome

Score 0.1 to 0.3 (9):
ADAR, ATXN3, PDE8B, RNASEH2A, TREX1, SAMHD1, IFIH1, RNASEH2B, RNASEH2C
